# Lung V2 (HLCA)-ann Level 3-AT1

Organism: Homo sapiens
Source: Enrichr library Azimuth 2023
Set type: marker genes of a cell type
Resource: https://azimuth.hubmapconsortium.org/

Genes (9):
- HOPX (HOP homeobox)
- CAV1 (caveolin 1)
- AGER (advanced glycosylation end-product specific receptor)
- KRT7 (keratin 7)
- FXYD3 (FXYD domain containing ion transport regulator 3)
- ADIRF (adipogenesis regulatory factor)
- TSPAN13 (tetraspanin 13)
- CEACAM6 (CEA cell adhesion molecule 6)
- EMP2 (epithelial membrane protein 2)
